GO term: axonemal central apparatus assembly
Species: Xenopus tropicalis
Database: Gene Ontology annotations
Description: The aggregation, arrangement and bonding together of a set of components to form an axonemal central apparatus.
Identifier: GO:1904158
Synonyms: axonemal central apparatus formation
Parent terms: is a cellular component assembly; part of axoneme assembly
Aspect: biological process
Evidence codes: IBA biological aspect of ancestor

Genes annotated directly (2):
- spag17 (sperm associated antigen 17): involved in, IBA
- hydin (HYDIN, axonemal central pair apparatus protein): involved in, IBA
